GO term: positive regulation of cristae formation
Species: Mus musculus
Database: Gene Ontology annotations
Description: Any process that activates or increases the frequency, rate or extent of cristae formation.
Identifier: GO:1903852
Synonyms: up regulation of cristae formation; up-regulation of cristae formation; upregulation of cristae formation
Parent terms: is a positive regulation of organelle organization; is a regulation of cristae formation
Regulates: positively regulates cristae formation
Aspect: biological process
Evidence codes: IDA direct assay; IEA electronic annotation; ISO sequence orthology; ISS sequence or structural similarity

Genes annotated directly (3):
- Adck1 (aarF domain containing kinase 1): involved in, ISS; IEA; ISO
- Micu1 (mitochondrial calcium uptake 1): involved in, IDA PMID:37098122; IEA; ISO
- Pink1 (PTEN induced putative kinase 1): involved in, IEA; ISO
